Organism: Homo sapiens
Source: Harmonizome dataset GeneRIF Biological Term Annotations
Set type: biological term
Association: gene-biological term associations from literature-supported statements describing functions of genes
Measurement: association by literature curation

Genes (44):
AKT2 ALCAM CD2AP CD36 CDH1 CDH17 CDH23 CENPA CX3CR1 CXCL1 CXCL8 DACH1 F3 FBN2 GJB1 GJB2 GJB6 HLA-C HLA-E HLA-G ITGA2 ITGB1 KRT18 KRT8 LGALS3
LMNA LMNB1 LMNB2 LTB MIR17 MIR20A MSLN PDGFRB SEPTIN4 SEPTIN5 SEPTIN8 SH3KBP1 SPN TLR1 TLR2 TLR6 TLR9 VAMP7 ZNF350

Gene set: heterotypic
